GO term: purine nucleobase biosynthetic process
Species: Canis lupus familiaris
Database: Gene Ontology annotations
Description: The chemical reactions and pathways resulting in the formation of purine nucleobases, one of the two classes of nitrogen-containing ring compounds found in DNA and RNA, which include adenine and guanine.
Identifier: GO:0009113
Synonyms: purine base anabolism; purine base biosynthesis; purine base biosynthetic process; purine base formation; purine base synthesis
Parent terms: is a purine nucleobase metabolic process; is a nucleobase biosynthetic process; is a purine-containing compound biosynthetic process
Child terms with annotated genes: purine nucleobase salvage (4); adenine biosynthetic process (2); guanine biosynthetic process (2); hypoxanthine biosynthetic process (3)
Aspect: biological process
Evidence codes: IEA electronic annotation

Genes annotated directly (2):
- GART (phosphoribosylglycinamide formyltransferase, phosphoribosylglycinamide synthetase, phosphoribosylaminoimidazole synthetase): involved in, IEA
- PPAT (phosphoribosyl pyrophosphate amidotransferase): involved in, IEA

Further genes annotated to more specific terms (5):
- APRT (adenine phosphoribosyltransferase)
- ADA (adenosine deaminase)
- A0A8I3NBQ2
- PRPS1 (phosphoribosyl pyrophosphate synthetase 1)
- HPRT1 (hypoxanthine phosphoribosyltransferase 1)
